# female sterile (part 1 of 2)

Organism: Drosophila melanogaster
Source: FlyBase phenotype annotations (phenotypic class, or the anatomical structure affected)
Aspect: phenotypic class

A phenotype that is the inability of females to produce fertilized eggs as a result of mating.

Genes whose perturbation gives this phenotype (921):
- 14-3-3epsilon: 14-3-3ε<j2B10> PMID:22666326; 14-3-3ε<ex4> PMID:22666326; 14-3-3ε<j2B10> (recessive) PMID:12431373
- 194-26: 194-26<194-26> (germline clone, recessive) PMID:12930750
- 20-51: 20-51<20-51> (germline clone, recessive) PMID:12930750
- 27-25: 27-25<27-25> (germline clone, recessive) PMID:12930750
- Aatf: Aatf<EY13022> PMID:23450845
- abd-A: abd-A<iab4-302> PMID:1358590; abd-A<iab4,5-DB> (recessive) PMID:3935319
- Abd-B: Abd-B<05649> PMID:8244010; Abd-B<05649> (recessive) PMID:10471706; Abd-B<380> PMID:3935319; 9 more
- abo: ao<1> PMID:7498741; ao<1> PMID:1901715
- Acn: Acn<fs1> (recessive) PMID:8683095; Acn<4> (recessive) PMID:8683095; Acn<2> PMID:8683095
- Ada2b (transcriptional Adaptor 2b): Ada2b<1> (germline clone, recessive) PMID:15340070; Ada2b<2> (germline clone, recessive) PMID:15340070
- alpha-Spec: α-Spec<rg41> (somatic clone) PMID:9053311
- alphaTub67C: αTub67C<Tom-3a> (dominant, cold sensitive) PMID:9490633; αTub67C<P40> (recessive) PMID:10353897; αTub67C<1> (recessive) PMID:8325246; 21 more
- amb (amber): amb<2> (recessive)
- amx: amx<ΔCDS> PMID:31782145; amx<1> PMID:18331889
- aop: aop<yan-1> PMID:1505027
- ap: ap<4> PMID:1797586; ap<4> PMID:1776946; ap<4> (recessive) PMID:12530223
- aPKC: aPKC<psu69> PMID:19789180; aPKC<psu141> PMID:19789180; aPKC<psu265> (recessive); 4 more
- ara (araucan): ara<1> (recessive) PMID:8892233
- armi: armi<72.1> PMID:15035984; armi<1> PMID:15035984
- Arts (Artemis): Arts<null2> PMID:29459709; Arts<null1> PMID:29459709
- arx: arx<GS12962> PMID:23665228; arx<GS12962> PMID:23913922; arx<GS12962> PMID:23913921; 1 more
- asf1: asf1<1> (germline clone) PMID:12381660
- asl: asl<1> (recessive) PMID:9700163
- asp: asp<1> (recessive) PMID:2511071; asp<68-62> PMID:1840509; asp<DD7> PMID:8913753
- ast: ast<2> (recessive) PMID:17247151
- ats: ats<1> (recessive)
- Atx2: Atx2<06490> (germline clone) PMID:12524342; Atx2<X1> (germline clone) PMID:12524342; Atx2<EP3022> (germline clone) PMID:12524342; 1 more
- aub: aub<HM23> PMID:1783295; aub<HN2>; aub<AHN> PMID:1783295; 5 more
- aurA: aurA<87Ac-6> PMID:7720077; aurA<IM> PMID:23685146; aurA<3> (recessive) PMID:7720077; 3 more
- aux: aux<I670K> PMID:16682530
- bab1: bab1<PR23> (recessive) PMID:7910551; bab1<P>; bab1<P> (recessive) PMID:11973274; 5 more
- bab2: bab2<E1> (recessive) PMID:11973274; bab2<E4> (recessive) PMID:11973274; bab2<E1> (recessive) PMID:7910551; 1 more
- bai (baiser): bai<3R-54-20> (recessive); bai<3R-54-20> (recessive) PMID:15166158; bai<1> (recessive) PMID:15327786
- ball: ball<trip> PMID:16301329; ball<Z3-0437> PMID:16230526
- bam: bam<Δ86> (recessive) PMID:8076518; bam<1> (recessive) PMID:10471706; bam<Δ105> PMID:7851643; 1 more
- baz: baz<358-12> (germline clone) PMID:20430751
- bcd: bcd<6> PMID:2567637
- bgcn: bgcn<1> (recessive) PMID:10924476; bgcn<z2-1748> (recessive) PMID:10924476; bgcn<z2-1185> (recessive) PMID:10924476; 7 more
- BicC: BicC<PE37> PMID:1783295; BicC<unspecified> (recessive); BicC<PX1> PMID:1783295; 3 more
- BicD: BicD<r> PMID:7851643; BicD<R26> PMID:7851643; BicD<r> (recessive) PMID:1783295; 7 more
- bie (bientot): bie<RO64> (recessive) PMID:2492966; bie<2> (recessive) PMID:2492966; bie<3> (recessive) PMID:2492966
- bip: bip<653>
- bla: bla<K48>
- blc: blc<WE> PMID:1783295
- Blm: Blm<D3> (recessive); Blm<D2> (recessive)
- bob: bob<43-21> (germline clone, recessive) PMID:12930750; bob<38-2> (germline clone, recessive) PMID:12930750; bob<8-37> (germline clone, recessive) PMID:12930750
- bond: bond<unspecified> PMID:18804373
- bot: bot<QI> (recessive) PMID:2492966
- bowl (brother of odd with entrails limited): bowl<85> (semidominant) PMID:8384582
- Bpt: Bpt<J> (recessive) PMID:1577196; Bpt<W> PMID:1577196; Bpt<5> PMID:1577196
- br: br<npr-fs> (recessive) PMID:1291155; br<rbp-4> (recessive) PMID:1900349
- brat: brat<fs3> PMID:1783295
- Brca2: Brca2<FA7> PMID:17822964; Brca2<KO> (recessive) PMID:30207912; Brca2<KO> (recessive) PMID:18266476; 1 more
- brn: brn<l.6P6> PMID:9012507
- bru1: bru1<WH> (recessive) PMID:16399084; bru1<WH> PMID:1783295; bru1<PC> PMID:1783295; 8 more
- btz: btz<1> (maternal effect, cold sensitive) PMID:9012526; btz<1> (cold sensitive) PMID:11481346
- BubR1: BubR1<Rev1> PMID:16162651
- bun: bun<rI043> (recessive) PMID:10648233
- ca: ca<89300-1> (recessive)
- cact: cact<RN48> PMID:1783295; cact<AR51.4> (recessive); cact<255> (recessive); 2 more
- Cad99C: Cad99C<57A> PMID:15708564
- CanB2: CanB2<EP774> (germline clone) PMID:20561515
- Cap-G: Cap-G<K3> PMID:15514062; Cap-G<Z2> PMID:19104074; Cap-G<Z1> PMID:19104074
- capt: capt<E593> (germline clone, recessive) PMID:10847682; capt<06955> PMID:8978055; capt<E636> (germline clone, recessive) PMID:10847682
- capu: capu<HK3> PMID:1783295; capu<HK38> PMID:1783295; capu<3G3-1> PMID:21625003; 2 more
- Catsup: Catsup<cs2> PMID:1783295; Catsup<17> (recessive) PMID:10471719; Catsup<fs1> (recessive) PMID:10471719; 5 more
- caup (caupolican): caup<1> (recessive) PMID:8892233
- Cdc27: Cdc27<L7123>
- Cdk1: Cdk1<AF.hs> PMID:16139207
- Cenp-C: Cenp-C<Z3-4375> PMID:24248385
- CG11247 (uncharacterized protein): Saft<1> PMID:39571581; Saft<2> PMID:39571581
- CG12104 (uncharacterized protein): Tox4<null> PMID:40347473
- CG14545: bbn<N-HA> PMID:40215271; bbn<KO> PMID:40215271; bbn<null> (recessive) PMID:40663062
- CG17202 (uncharacterized protein): Mycbp<null> (recessive) PMID:41325460
- CG33223: dec2<1>
- CG33228: CG33228<D2> PMID:17318176; CG33228<D31A> PMID:17318176
- cha: cha<HB> (recessive) PMID:2492966
- chal: chal<3> PMID:1783295; chal<2> PMID:1783295; chal<1> PMID:1783295
- chb: chb<6> PMID:12538517; chb<S068607> PMID:12538517; chb<mast5> (recessive) PMID:12034769; 2 more
- chec: chec<1>
- cher: cher<2> (recessive) PMID:9093858; cher<Q1042X> (recessive) PMID:12885568; cher<EPSΔ5> (recessive) PMID:10477759; 11 more
- chic: chic<neo> (recessive) PMID:1339308; chic<LY38> (recessive) PMID:1339308; chic<3> PMID:1783295; 15 more
- chico: chico<1> PMID:22264732; chico<1> PMID:15890189; chico<1> PMID:26119340; 2 more
- chif: chif<1> PMID:1783295; chif<DB23> PMID:1783295; chif<unspecified> PMID:2123463; 5 more
- cic: cic<8> PMID:35881788; cic<1> (recessive) PMID:10652276; cic<08482> (recessive) PMID:10471706; 3 more
- cin: cin<3> (recessive) PMID:405273; cin<C44>; cin<L11>; 1 more
- CkIalpha: CkIα<G0492>
- Cks30A: Cks30A<HG24> (recessive) PMID:2492966; Cks30A<RA74> (recessive) PMID:2492966
- clo: clo<3> PMID:1783295; clo<1> PMID:1783295; clo<2> PMID:1783295
- clu: clu<d08713> PMID:26035866; clu<169> PMID:23835532
- cmpy: cmpy<Δ8> (recessive) PMID:21750037
- cn: cn<88d7>; cn<87h32>; cn<83c17>; 10 more
- cnc (cap-n-collar): cnc<03921> PMID:8978055
- cnn: cnn<E2> PMID:10469591; cnn<mfs7> (recessive) PMID:10357928; cnn<mfs8> (recessive) PMID:10357928; 10 more
- Col4a1: Col4a1<DTS-L3> (dominant, heat sensitive) PMID:22037604
- coro: coro<ex11> (recessive) PMID:15090595
- cort: cort<RH65> (recessive) PMID:2492966; cort<QW55> (recessive) PMID:8832393; cort<QW55> (recessive) PMID:2492966; 3 more
- Cp36: Cp36<n1>
- crb: crb<07207> PMID:8978055
- crib: crib<HD> (recessive) PMID:2492966; crib<PA> (recessive) PMID:2492966; crib<RS> (recessive) PMID:2492966
- crm: crm<sa> PMID:5713611; crm<5> PMID:4631596; crm<5> PMID:4624778; 4 more
- crpe: crpe<DB3> PMID:1783295; crpe<RI35> PMID:1783295; crpe<HM38> PMID:1783295; 3 more
- Cse1: Cse1<24> PMID:11944946; Cse1<ts1> PMID:11944946
- CSN4: CSN4<null> (germline clone, recessive) PMID:12223399
- CSN5: CSN5<null> (germline clone, recessive) PMID:12223399
- csul: csul<P> (recessive)
- cta: cta<5> (recessive) PMID:2492966; cta<4> (recessive) PMID:2492966; cta<1> (recessive) PMID:2492966; 10 more
- ctp (cut up): ctp<1> PMID:8898210; ctp<ins3> (recessive) PMID:8628263; ctp<ins2> (recessive) PMID:8628263; 3 more
- CtsL1: CtsL1<unspecified> (recessive) PMID:9662479; CtsL1<llcnbw38> (recessive) PMID:9662479
- ctt: ctt<1>
- cuff (cutoff): cuff<QQ37>; cuff<RN48>; cuff<unspecified>; 6 more
- Cul1: Cul1<k01207> (germline clone) PMID:12737805
- Cul2: Cul2<EY09124> PMID:21869472
- cup: cup<16> PMID:1783295; cup<17> PMID:1783295; cup<21> PMID:1783295; 43 more
- cutlet: cutlet<J1> PMID:11161570
- cxb: cxb<1> PMID:8790424
- CycB: CycB<2g> (recessive); CycB<2> PMID:9851980; CycB<3> PMID:9851980
- CycB3: CycB3<L6540> (recessive) PMID:9851980; CycB3<3> PMID:9851980; CycB3<2> PMID:9851980
- CycE: CycE<01672> (recessive); CycE<01672> (recessive) PMID:8843202; CycE<2> (recessive) PMID:9691043
- CycG: CycG<eoC> (recessive) PMID:26274446; CycG<HR7> PMID:22976300; CycG<HR7> PMID:26963612
- Cyt-b5: Cyt-b5<k09716> PMID:21279680
- D: D<87> (germline clone) PMID:16894603
- da: da<lyh> PMID:11731451; da<lyh>
- Dab: Dab<2>
- daed: daed<Δ2> (recessive) PMID:31123065
- dally: dally<gem> (recessive)
- Dark: Dark<P46> PMID:16362035; Dark<L46> PMID:16362035; Dark<N28> PMID:16362035
- dati: dati<KG02689> (somatic clone) PMID:25291190; dati<KG02689> PMID:25291190; dati<KG01667> PMID:25291190
- Ddc: Ddc<ts1>; Ddc<ts1> (recessive)
- Ddx1: Ddx1<AX> (recessive) PMID:26433063
- dec: dec<fc106ΔV288-E473> (dominant) PMID:19641015; dec<H13> PMID:11156616; dec<4> PMID:1699826; 5 more
- del: del<Z2-4920> PMID:17546078; del<1> PMID:1783295; del<4> PMID:1783295; 2 more
- Delta: Delta<6B> (heat sensitive) PMID:1907889; Delta<BX8> (recessive) PMID:8462854; Delta<RF> (recessive, heat sensitive) PMID:8462854
- dfa: dfa<1>
- dfi: dfi<1> (recessive)
- dfw: dfw<1>
- dgrn (degringolade): dgrn<DK> PMID:21486924; dgrn<f05920> PMID:21486924; dgrn<EY09862> PMID:21486924
- Dhc64C: Dhc64C<Lab-1> (dominant) PMID:11231132
- dhd: dhd<JA2> PMID:8878676; dhd<J5> PMID:34982772; dhd<J210> PMID:8878676; 5 more
- Dhod (Dihydroorotate dehydrogenase): Dhod<4> PMID:8444342
- dia: dia<1> (recessive) PMID:7821209
- dl (dorsal): dl<Z2-3587> PMID:17546078; dl<Z2-4087> PMID:17546078; dl<Z2-3110> PMID:17546078; 12 more
- Dna2: Dna2<unspecified> PMID:108678; Dna2<A1> (recessive) PMID:189178; Dna2<D2> (recessive) PMID:6795495
- Dnaaf5: Dnaaf5<212> (germline clone, recessive) PMID:12930750; Dnaaf5<63-500> (germline clone, recessive) PMID:12930750; Dnaaf5<150> (germline clone, recessive) PMID:12930750
- dnc: Pde4<dnc-M11> PMID:6327051; Pde4<dnc-M14> (recessive) PMID:11319866; Pde4<ML> (recessive) PMID:7751924; 5 more
- Doa: Doa<12-44> (germline clone, recessive) PMID:12930750; Doa<198-14> (germline clone, recessive) PMID:12930750
- dom: dom<10> (recessive) PMID:11262242; dom<9> (recessive) PMID:11262242; dom<18> (recessive) PMID:11262242; 5 more
- dop: dop<7> PMID:24803657; dop<1> PMID:16934003; dop<46> PMID:16934003; 3 more
- Dp: Dp<49Fk-1> (germline clone, recessive) PMID:10887081; Dp<a1> PMID:12464435; Dp<a2> (germline clone, recessive) PMID:10887081
- Dp1: Dp1<15.1> (recessive) PMID:15380062; Dp1<EP2249> (recessive) PMID:15380062
- drd: drd<lwf> PMID:18719404; drd<2> PMID:8494644
- drg: drg<1> (recessive) PMID:2492966
- Dronc: Dronc<I24> PMID:16362035; Dronc<I29> PMID:16362035; Dronc<L32> PMID:16362035
- dsh: dsh<1>
- dss: dss<1>
- dsx: dsx<3-A135> (recessive) PMID:8776866
- dta: dta<1>
- dup: dup<PA77> PMID:1783295
- dusky-body: dusky-body<1>
- dwf: dwf<1> (recessive)
- Dyro: Dyro<Δ6> PMID:40891079
- E(var)3-9: E(var)3-9<DG08508> (recessive) PMID:17660546; E(var)3-9<Δ149> (recessive) PMID:17660546
- E(var)53E: E(var)53E<1> (recessive)
- E(w[a]): E(w<a>)<1> PMID:1706290
- e(y)3: e(y)3<4> (recessive) PMID:2558282; e(y)3<2> (recessive) PMID:2558282; e(y)3<3> (recessive) PMID:2558282; 3 more
- e(y)5: e(y)5<3> (recessive) PMID:2558282; e(y)5<1> (recessive) PMID:2558282; e(y)5<2> (recessive) PMID:2558282
- E(z): E(z)<28> (recessive, heat sensitive) PMID:2341036; E(z)<12> (recessive) PMID:2341036
- E2f1: E2f1<i1> PMID:12464435; E2f1<i2> PMID:10603353; E2f1<i2> PMID:12464435; 1 more
- ea: ea<D3> (dominant) PMID:2492450; ea<D4> (dominant) PMID:2492450; ea<D7> (dominant) PMID:2492450; 4 more
- eay: eay<4> (recessive) PMID:2492966; eay<6> (recessive) PMID:2492966; eay<3> (recessive) PMID:2492966; 4 more
- EC3322: EC3322<EC3322> PMID:16507586
- EC4330: EC4330<EC4330> PMID:16507586
- eca: eca<3R-45-33> (recessive); eca<3R-45-33> (recessive) PMID:15166158; eca<2> (recessive) PMID:15327786; 1 more
- ecd: ecd<2> (germline clone) PMID:15128659; ecd<1> (recessive, temperature conditional) PMID:11163181; ecd<1> (recessive, heat sensitive)
- EcR: EcR<A483T> (recessive, heat sensitive) PMID:10757764; EcR<R344Q> (recessive, heat sensitive) PMID:10757764; EcR<V559fs> (recessive, heat sensitive) PMID:10757764; 1 more
- eff: eff<8> PMID:10644410
- Egfr: Egfr<top-CA> (recessive) PMID:2515109; Egfr<t1> (recessive) PMID:2515109; Egfr<top-EE38> (recessive) PMID:2515109; 6 more
- egg: egg<1473> (germline clone, recessive) PMID:19750210; egg<unspecified> PMID:19189944
- egh: egh<62d18> PMID:9012507; egh<27> (germline clone, recessive) PMID:9012507; egh<cm> PMID:9533964; 6 more
- egl: egl<1> (recessive) PMID:7835153; egl<3> PMID:1783295; egl<4> PMID:1783295; 7 more
- eIF4E1: eIF4E1<67Af> (germline clone) PMID:15496524
- Eip78C: Eip78C<Δ31> (recessive) PMID:25624267
- elg1: elg1<MI08386> PMID:27198229
- Elp6: Elp6<2> PMID:20473032; Elp6<2>
- els: els<unspecified> PMID:12874138
- Elys: Elys<5> (recessive) PMID:29773558; Elys<2> (recessive) PMID:29773558
- enc: enc<A309.1M3> PMID:2517254; enc<L32> (recessive) PMID:8565840; enc<BB129> (recessive, cold sensitive) PMID:8565840; 3 more
- endos: endos<00003> PMID:14738879; endos<S067006> PMID:21852956
- erratic: erratic<1> (recessive) PMID:2492966
- esg: esg<k05332b> (recessive); esg<k03012a> (recessive); esg<k15711> (recessive); 1 more
- Ets97D: Ets97D<tne-1> (recessive) PMID:8247539; Ets97D<tne-4.14>; Ets97D<tne-4.14> PMID:8234259
- exr: exr<1> (recessive)
- exu (exuperantia): exu<4> (recessive) PMID:2492966; exu<VL> PMID:2249760; exu<1> PMID:2249760; 10 more
- eya: eya<D1> (recessive) PMID:9527880; eya<3> (recessive) PMID:9527880; eya<3> PMID:12781687; 1 more
- faf: faf<BX8> (recessive) PMID:1295747; faf<FO8> (recessive) PMID:1295747; faf<FO8> (recessive) PMID:11102374; 10 more
- fbl: fbl<1> (recessive) PMID:11238410; fbl<1>
- Fife (fife): Fife<ex1027> PMID:23197698
- Fkbp14: Fkbp14<D58> (germline clone) PMID:23318643
- fl(2)d: fl(2)d<2> (recessive) PMID:1551580; fl(2)d<1> (recessive) PMID:28306022; fl(2)d<1> (recessive) PMID:1551580
- frh: frh<2> (recessive) PMID:2492966; frh<5> (recessive) PMID:2492966; frh<4> (recessive) PMID:2492966; 3 more
- fs(1)100: fs(1)100<100> PMID:11156616
- fs(1)11-1505: fs(1)11-1505<11-1505> (recessive) PMID:405273
- fs(1)124: fs(1)124<124> PMID:11156616
- fs(1)127: fs(1)127<127> PMID:11156616
- fs(1)137a: fs(1)137a<137a> PMID:11156616
- fs(1)140: fs(1)140<140> PMID:11156616
- fs(1)162: fs(1)162<162> PMID:11156616
- fs(1)164: fs(1)164<164> PMID:11156616
- fs(1)186: fs(1)186<186> PMID:11156616
- fs(1)192: fs(1)192<192> PMID:11156616
- fs(1)217: fs(1)217<217> PMID:11156616
- fs(1)221a: fs(1)221a<221a> PMID:11156616
- fs(1)234: fs(1)234<234> PMID:11156616
- fs(1)242: fs(1)242<242> PMID:11156616
- fs(1)250 (female sterile (1) 250): fs(1)250<250> PMID:11156616
- fs(1)259: fs(1)259<259> PMID:11156616
- fs(1)260: fs(1)260<260> PMID:11156616
- fs(1)261EL: fs(1)261EL<261EL> PMID:11156616
- fs(1)3: fs(1)3<3> PMID:11156616
- fs(1)38: fs(1)38<38> PMID:11156616; fs(1)38<161> PMID:11156616
- fs(1)3B: fs(1)3B<M325> (recessive) PMID:7635283
- fs(1)513: fs(1)513<1>
- fs(1)56: fs(1)56<56> PMID:11156616
- fs(1)60 (female sterile (1) 60): fs(1)60<60> PMID:11156616
- fs(1)A1059: fs(1)A1059<K1> (heat sensitive) PMID:3133147
- fs(1)A147 (female sterile (1) A147): fs(1)A147<13-59>; fs(1)A147<12-698>; fs(1)A147<11-1315>
- fs(1)A273: fs(1)A273<12-4350>; fs(1)A273<1> (recessive) PMID:6418585
- fs(1)A456: fs(1)A456<e10A> (recessive) PMID:1551576; fs(1)A456<e10C> (recessive) PMID:1551576
- fs(1)A457: fs(1)A457<1> (recessive) PMID:405273
- fs(1)BP: fs(1)BP<2>; fs(1)BP<5>; fs(1)BP<6>; 3 more
- fs(1)C3: fs(1)C3<1>
- fs(1)C4: fs(1)C4<1>
- fs(1)C5: fs(1)C5<1>
- fs(1)C6: fs(1)C6<1>
- fs(1)de10: fs(1)de10<a> (recessive) PMID:2499437
- fs(1)de17 (female sterile (1) defective eggs 17): fs(1)de17<a> (recessive) PMID:2499437
- fs(1)h: fs(1)h<2> (maternal effect, recessive, heat sensitive) PMID:3007240; fs(1)h<rnc> (heat sensitive) PMID:18264999; fs(1)h<4> (heat sensitive) PMID:18264999; 4 more
- fs(1)K10: fs(1)K10<47> PMID:11156616; fs(1)K10<13-1121> (recessive) PMID:405273; fs(1)K10<130> PMID:11156616; 8 more
- fs(1)K1193: fs(1)K1193<1> PMID:6418585
- fs(1)K741: fs(1)K741<1> (heat sensitive) PMID:6418585
- fs(1)M11 (female sterile (1) M11): fs(1)M11<1> (recessive) PMID:405273
- fs(1)M111: fs(1)M111<5>; fs(1)M111<4>; fs(1)M111<1>; 2 more
- fs(1)M13: fs(1)M13<5> (recessive) PMID:405273; fs(1)M13<1> (recessive) PMID:405273; fs(1)M13<2> (recessive) PMID:405273; 2 more
- fs(1)M14: fs(1)M14<1>; fs(1)M14<2>
- fs(1)M15: fs(1)M15<2> (recessive) PMID:405273; fs(1)M15<1> (recessive) PMID:405273
- fs(1)M17: fs(1)M17<1> (recessive) PMID:405273
- fs(1)M20: fs(1)M20<1> (recessive) PMID:405273; fs(1)M20<2> (recessive) PMID:405273
- fs(1)M21: fs(1)M21<1> (recessive) PMID:405273
- fs(1)M24 (female sterile (1) M24): fs(1)M24<2> (recessive) PMID:405273; fs(1)M24<3> (recessive) PMID:405273; fs(1)M24<1> (recessive) PMID:405273
- fs(1)M27 (female sterile (1) M27): fs(1)M27<1> (recessive) PMID:405273
- fs(1)M28: fs(1)M28<1> (recessive) PMID:405273
- fs(1)M29: fs(1)M29<5> (recessive) PMID:405273; fs(1)M29<3> (recessive) PMID:405273; fs(1)M29<4> (recessive) PMID:405273; 3 more
- fs(1)M3: fs(1)M3<12-1365> PMID:2123163; fs(1)M3<1906> (recessive) PMID:2560750; fs(1)M3<262A> PMID:2123163; 5 more
- fs(1)M30: fs(1)M30<1>
- fs(1)M32: fs(1)M32<unspecified> (recessive) PMID:405273
- fs(1)M33: fs(1)M33<1>
- fs(1)M40: fs(1)M40<1> (recessive) PMID:405273
- fs(1)M41: fs(1)M41<1> (recessive) PMID:405273
- fs(1)M43: fs(1)M43<1> (recessive) PMID:405273; fs(1)M43<1> (recessive); fs(1)M43<1>
- fs(1)M46: fs(1)M46<2>; fs(1)M46<1>; fs(1)M46<1> (recessive) PMID:405273
- fs(1)M48: fs(1)M48<1>
- fs(1)M49: fs(1)M49<3>; fs(1)M49<1>; fs(1)M49<2>
- fs(1)M51: fs(1)M51<1>
- fs(1)M52: fs(1)M52<1>
- fs(1)M55 (female sterile (1) M55): fs(1)M55<1>
- fs(1)M56: fs(1)M56<1> (recessive) PMID:405273
- fs(1)M57: fs(1)M57<4> (recessive) PMID:405273; fs(1)M57<2> (recessive) PMID:405273; fs(1)M57<1> (recessive) PMID:405273; 1 more
- fs(1)M58: fs(1)M58<1> (recessive) PMID:405273
- fs(1)M63: fs(1)M63<1> (recessive) PMID:405273; fs(1)M63<2> (recessive) PMID:405273; fs(1)M63<1>; 1 more
- fs(1)M8: fs(1)M8<1> (recessive) PMID:405273
- fs(1)MY18: fs(1)MY18<1> (recessive)
- fs(1)N: fs(1)N<13> (recessive); fs(1)N<12> (recessive) PMID:2560750; fs(1)N<10>; 11 more
- fs(1)ne1: fs(1)ne1<g> (recessive) PMID:2503424; fs(1)ne1<e> (recessive) PMID:2503424; fs(1)ne1<c> (recessive) PMID:2503424; 6 more
- fs(1)ne10: fs(1)ne10<a> (recessive) PMID:2503424
- fs(1)ne11: fs(1)ne11<a> (recessive) PMID:2503424
- fs(1)ne12 (female sterile (1) no eggs 12): fs(1)ne12<a> (recessive) PMID:2503424
- fs(1)ne13: fs(1)ne13<a> (recessive) PMID:2503424
- fs(1)ne2: fs(1)ne2<a> (recessive) PMID:2503424; fs(1)ne2<b> (recessive) PMID:2503424
- fs(1)ne3: fs(1)ne3<b> (recessive) PMID:2503424; fs(1)ne3<a> (recessive) PMID:2499437; fs(1)ne3<a> (recessive) PMID:2503424
- fs(1)ne4: fs(1)ne4<a> (recessive) PMID:2499437; fs(1)ne4<a> (recessive) PMID:2503424; fs(1)ne4<b> (recessive) PMID:2503424
- fs(1)ne5: fs(1)ne5<a> (recessive) PMID:2503424
- fs(1)ne6: fs(1)ne6<a> (recessive) PMID:2503424
- fs(1)ne7: fs(1)ne7<a> (recessive) PMID:2503424
- fs(1)ne8: fs(1)ne8<a> (recessive) PMID:2499437; fs(1)ne8<a> (recessive) PMID:2503424
- fs(1)ne9: fs(1)ne9<a> (recessive) PMID:2499437; fs(1)ne9<a> (recessive) PMID:2503424
- fs(1)se: fs(1)se<1> (recessive)
- fs(1)Ya: fs(1)Ya<14-77> (recessive) PMID:405273; fs(1)Ya<14-77>; fs(1)Ya<5>; 6 more
- fs(1)Yb: fs(1)Yb<72> PMID:11156616; fs(1)Yb<M104-2> (recessive) PMID:7635286; fs(1)Yb<M104-3> (recessive) PMID:7635286; 1 more
- Fs(2)1: Fs(2)1<1> PMID:3123323; Fs(2)1<1> (dominant) PMID:2503422
- fs(2)261404: fs(2)261404<1> (recessive) PMID:8540896
- fs(2)261505: fs(2)261505<1> (recessive) PMID:8540896
- fs(2)43Ei: fs(2)43Ei<1> PMID:8224812
- fs(2)51Fb: fs(2)51Fb<fsA3> PMID:2249762; fs(2)51Fb<QL46> (recessive) PMID:2492966
- fs(2)58g: fs(2)58g<1> (recessive)
- fs(2)A1: fs(2)A1<1-229> (recessive) PMID:4363796; fs(2)A1<8-854> (recessive) PMID:4363796
- fs(2)A10: fs(2)A10<1-261> (recessive) PMID:4363796
- fs(2)A11: fs(2)A11<7-496> (recessive) PMID:4363796
- fs(2)A13: fs(2)A13<1-245> (recessive) PMID:4363796
- fs(2)A14: fs(2)A14<7-1190> (recessive) PMID:4363796
- fs(2)A15: fs(2)A15<8-378> (recessive) PMID:4363796
- fs(2)A17: fs(2)A17<unspecified> (recessive) PMID:102551; fs(2)A17<unspecified> (recessive) PMID:3932660; fs(2)A17<7-1009> (recessive) PMID:4363796; 5 more
- fs(2)A18: fs(2)A18<7-467> PMID:102551; fs(2)A18<7-467> (recessive) PMID:4363796
- fs(2)A2: fs(2)A2<8-401> (recessive) PMID:4363796; fs(2)A2<6-578> (recessive) PMID:4363796; fs(2)A2<6-797> (recessive) PMID:4363796; 4 more
- fs(2)A3: fs(2)A3<7-177> (recessive) PMID:4363796
- fs(2)A4: fs(2)A4<8-664> (recessive) PMID:4363796; fs(2)A4<8-788> (recessive) PMID:4363796; fs(2)A4<6-495> (recessive) PMID:4363796; 36 more
- fs(2)A5: fs(2)A5<7-377> (recessive) PMID:4363796
- fs(2)A6: fs(2)A6<7-630> (recessive) PMID:4363796
- fs(2)A7: fs(2)A7<7-750> (recessive) PMID:4363796
- fs(2)A8: fs(2)A8<7-755> (recessive) PMID:4363796
- fs(2)A9: fs(2)A9<7-1102> (recessive) PMID:4363796; fs(2)A9<8-854> (recessive) PMID:4363796
- fs(2)AB00: fs(2)AB00<AB00> (recessive) PMID:8224815
- fs(2)AL289: fs(2)AL289<AL289> (heat sensitive)
- fs(2)BA37: fs(2)BA37<BA37> (recessive) PMID:8224815
- Fs(2)Bar: Fs(2)Bar<4> (dominant) PMID:2503422
- fs(2)BG07: fs(2)BG07<BG07> (recessive) PMID:8224815
- fs(2)BP76: fs(2)BP76<BP76> (recessive) PMID:8224815
- fs(2)C10: fs(2)C10<C10> (recessive) PMID:8776866
- Fs(2)D10: Fs(2)D10<1> (dominant)
- fs(2)E2: fs(2)E2<1> (recessive)
- fs(2)E3 (female sterile (2) E3): fs(2)E3<1> (recessive)
- fs(2)E4: fs(2)E4<1> (recessive)
- fs(2)E6: fs(2)E6<1> (recessive)
- fs(2)E7: fs(2)E7<1> (recessive)
- fs(2)E8: fs(2)E8<1> (recessive)
- fs(2)eo1: fs(2)eo1<PV30> PMID:1783295
- fs(2)eo4: fs(2)eo4<PB6> PMID:1783295
- fs(2)eo5: fs(2)eo5<WP19> PMID:1783295
- fs(2)eo7: fs(2)eo7<PP22> PMID:1783295
- Fs(2)Ket (Female sterile (2) Ketel): Fs(2)Ket<lto2-1> PMID:1783295; Fs(2)Ket<1> PMID:9406612; Fs(2)Ket<2> PMID:9406612; 4 more
- fs(2)LJ25: fs(2)LJ25<LJ25> (recessive) PMID:8224815
- fs(2)lto1 (female sterile (2) lto1): fs(2)lto1<1> PMID:1783295; fs(2)lto1<1>
- fs(2)lto3: fs(2)lto3<1> PMID:1783295
- fs(2)lto4: fs(2)lto4<1> PMID:1783295
- fs(2)ltoAHE1: fs(2)ltoAHE1<AHE1> PMID:1783295
- fs(2)ltoAHK35: fs(2)ltoAHK35<AHK35> PMID:1783295
- fs(2)ltoAPV63: fs(2)ltoAPV63<APV63> PMID:1783295
- fs(2)ltoDC37: fs(2)ltoDC37<DC37> PMID:1783295
- fs(2)ltoDG25: fs(2)ltoDG25<1> PMID:1783295
- fs(2)ltoHC44: fs(2)ltoHC44<HC44> PMID:1783295
- fs(2)ltoHE41: fs(2)ltoHE41<HE41> PMID:1783295
- fs(2)ltoHL22: fs(2)ltoHL22<HL22> PMID:1783295
- fs(2)ltoHM11: fs(2)ltoHM11<HM11> PMID:1783295
- fs(2)ltoPP43: fs(2)ltoPP43<PP43> PMID:1783295; fs(2)ltoPP43<PP43> (recessive) PMID:11514449
- fs(2)ltoQE45: fs(2)ltoQE45<QE45> PMID:1783295
- fs(2)ltoQZ47: fs(2)ltoQZ47<QZ47> PMID:1783295
- fs(2)ltoRG3: fs(2)ltoRG3<RG3> PMID:1783295
- fs(2)ltoRM7: fs(2)ltoRM7<RM7> PMID:1783295
- fs(2)ltoRN73: fs(2)ltoRN73<RN73> PMID:1783295
- fs(2)ltoRU26: fs(2)ltoRU26<RU26> PMID:1783295
- fs(2)ltoRV64 (female sterile (2) ltoRV64): fs(2)ltoRV64<RV64> PMID:1783295
- fs(2)ltoWi42: fs(2)ltoWi42<Wi42> PMID:1783295; fs(2)ltoWi42<Wi46> PMID:1783295
- Fs(2)M: Fs(2)M<1> (dominant)
- fs(2)sun: fs(2)sun<fs8> PMID:2249762
- Fs(2)Ugr (Female sterile (2) Ugra): Fs(2)Ugr<1> PMID:9486793
- Fs(2)Vaj: Fs(2)Vaj<1> (dominant) PMID:2503422
- Fs(2)X10: Fs(2)X10<1> (dominant)
- Fs(2)Y12: Fs(2)Y12<1> (semidominant)
- fs(2)Z2-1071: fs(2)Z2-1071<Z2-1131> PMID:17546078; fs(2)Z2-1071<Z2-0031> PMID:17546078; fs(2)Z2-1071<Z2-1071> PMID:17546078
- fs(2)Z2-147: fs(2)Z2-147<Z2-147> PMID:17546078
- fs(2)Z2-1896: fs(2)Z2-1896<Z2-1896> PMID:17546078
- fs(2)Z2-2984: fs(2)Z2-2984<Z2-2984> PMID:17546078
- fs(2)Z2-3774: fs(2)Z2-3774<Z2-3774> PMID:17546078
- fs(2)Z2-5646: fs(2)Z2-5646<Z2-5646> PMID:17546078
- fs(2)Z2-931: fs(2)Z2-931<Z2-931> PMID:17546078
- fs(2)Z2-965: fs(2)Z2-965<Z2-965> PMID:17546078
- fs(3)2755: fs(3)2755<1> PMID:1664033
- fs(3)302: fs(3)302<1> (recessive)
- fs(3)66EFa: fs(3)66EFa<S17> (recessive)
- fs(3)66EFb: fs(3)66EFb<S18> (recessive)
- fs(3)820: fs(3)820<1> PMID:1664033
- fs(3)82CDa: fs(3)82CDa<71> (recessive)
- fs(3)82CDb: fs(3)82CDb<842> (recessive)
- fs(3)82EFa: fs(3)82EFa<84> (recessive)
- fs(3)82EFb: fs(3)82EFb<712> (recessive)
- fs(3)82EFc: fs(3)82EFc<762> (recessive)
- fs(3)82EFd: fs(3)82EFd<1411> (recessive)
- fs(3)82EFe: fs(3)82EFe<1430> (recessive)
- fs(3)83Ba: fs(3)83Ba<A33.1M3> PMID:2517254
- fs(3)A1 (female sterile (3) A1): fs(3)A1<1-320> (recessive) PMID:4363796; fs(3)A1<1-256> (recessive) PMID:4363796
- fs(3)A10: fs(3)A10<7-508> (recessive) PMID:4363796
- fs(3)A107: fs(3)A107<A107> (recessive) PMID:8776866
- fs(3)A11 (female sterile (3) A11): fs(3)A11<7-228> (recessive) PMID:4363796
- fs(3)A12 (female sterile (3) A12): fs(3)A12<7-331> (recessive) PMID:4363796
- fs(3)A13: fs(3)A13<6-67> (recessive) PMID:4363796
- fs(3)A14: fs(3)A14<6-180AB> (recessive) PMID:4363796
- fs(3)A15: fs(3)A15<7-745> (recessive) PMID:4363796
- fs(3)A16: fs(3)A16<6-240> (recessive) PMID:4363796
- fs(3)A17: fs(3)A17<7-978> (recessive) PMID:4363796
- fs(3)A2: fs(3)A2<7-886> (recessive) PMID:4363796
- fs(3)A3: fs(3)A3<8-654> (recessive) PMID:4363796
- fs(3)A4: fs(3)A4<8-683> (recessive) PMID:4363796
- fs(3)A5: fs(3)A5<8-920> (recessive) PMID:4363796
- fs(3)A6: fs(3)A6<8-1118> (recessive) PMID:4363796
- fs(3)A7: fs(3)A7<6-817> (recessive) PMID:4363796
- fs(3)A8 (female sterile (3) A8): fs(3)A8<8-288> (recessive) PMID:4363796; fs(3)A8<6-766> (recessive) PMID:4363796
- fs(3)A9: fs(3)A9<7-1225> (recessive) PMID:4363796
- fs(3)BA32: fs(3)BA32<BA32> (recessive) PMID:8224815
- fs(3)BQ16: fs(3)BQ16<BQ16> (recessive) PMID:8224815
- fs(3)G1: fs(3)G1<1>
- fs(3)G2: fs(3)G2<1>
- fs(3)G3: fs(3)G3<1>
- fs(3)G5: fs(3)G5<1>
- fs(3)H813: fs(3)H813<H813> (recessive) PMID:17028328
- fs(3)HO5A: fs(3)HO5A<1> (recessive)
- fs(3)HO5B: fs(3)HO5B<1> (recessive)
- Fs(3)Ven: Fs(3)Ven<1> PMID:2499514
- fs(4)34: fs(4)34<1>
- fs(?)A253.1M3: fs(?)A253.1M3<A253.1M3> PMID:2517254
- fs(?)BL54: fs(?)BL54<BL54> (recessive) PMID:8224815
- fs(?)BP73: fs(?)BP73<BP73> (recessive) PMID:8224815
- fu: fu<33> (recessive, heat sensitive) PMID:8076518
- fw: fw<68>
- fzy: fzy<6> (recessive) PMID:2123463; fzy<1> (recessive) PMID:2123463; fzy<ID> (recessive) PMID:2123463
- gammaTub37C: γTub37C<1> (recessive) PMID:8683095; γTub37C<P162L> (recessive) PMID:21852952; γTub37C<3> (recessive); 5 more
- Gasz: Gasz<KO> (recessive) PMID:31123065
- GatA: GatA<50> (germline clone, recessive) PMID:12930750; GatA<112> (germline clone, recessive) PMID:12930750; GatA<145> (germline clone, recessive) PMID:12930750
- gau (gauze): gau<PB55> PMID:1783295; gau<RJ31> PMID:1783295; gau<HF19> PMID:1783295; 4 more
- gbb: gbb<1> PMID:9636086
- gcl: gcl<NLS> (dominant) PMID:28743001
- gd: gd<A78> (recessive) PMID:3129326; gd<6> (recessive) PMID:3129326; gd<6> (recessive) PMID:405273; 14 more
- Gorab: Gorab<1> (recessive) PMID:29892014; Gorab<2> (recessive) PMID:29892014
- gou: gou<RI33> PMID:1783295; gou<QD67> PMID:1783295
- Gp150: Gp150<unspecified> PMID:11867535
- Gprk2 (G protein-coupled receptor kinase 2): Gprk2<06936> (recessive) PMID:11319866; Gprk2<06936> (recessive) PMID:9217001; Gprk2<06936> (recessive) PMID:10471706
- grap88D: grap88D<1>
- Grasp65: Grasp65<unspecified> PMID:24835455; Grasp65<unspecified> (germline clone) PMID:24835455
- grau: grau<QE70> (recessive) PMID:2492966; grau<QE70> (recessive) PMID:8832393; grau<RM61> PMID:8625809; 10 more
- Grip128: Grip128<326> PMID:16971473; Grip128<352> PMID:16971473
- Grip163 (Grip163): Grip163<GE27087> PMID:16476773; Grip163<Δ11> PMID:39448788
- Grip71 (Grip71): Grip71<120> PMID:23213433; Grip71<GE30807> PMID:16476773
- Grip75: Grip75<175> PMID:16476773; Grip75<175> PMID:12431375
- grk: grk<2E12> PMID:7691414; grk<3> PMID:1783295; grk<ΔFRT> PMID:21103393; 17 more
- grp: grp<02257> (recessive) PMID:10471706; grp<06034> (recessive) PMID:10471706; grp<lemp-8> PMID:9486796; 1 more
- gru: gru<1> PMID:8244010
- Gs1: Gs1<PM1> (recessive) PMID:1363402; Gs1<PM11-19> PMID:7896146
- gus: gus<Z409> PMID:12479811
- gwl (greatwall): gwl<scant> PMID:8913753
- ha: ha<1> (recessive)
- hard-boiled: hard-boiled<52-22> (germline clone, recessive) PMID:12930750; hard-boiled<32-3> (germline clone, recessive) PMID:12930750; hard-boiled<46-6> (germline clone, recessive) PMID:12930750
- hay: hay<nc2> (recessive, heat sensitive) PMID:3128461
- Hcf: Hcf<HR1> PMID:22174740
- hd: hd<Fk>; hd<1> (recessive) PMID:15854909
- her: her<8> PMID:9486796; her<1> PMID:9486796
- hfp: hfp<9> (recessive) PMID:11879639
- Hipk: Hipk<GT7-6> (recessive) PMID:11156992
- Hmgcr: Hmgcr<clb1> (germline clone) PMID:14960281
- hoernchen: hoernchen<X-144-28> (recessive) PMID:15166158
- hop: hop<25>
- hpa: hpa<1>
- Hr3: Hr3<EY10268> PMID:20463884
- Hr39: Hr39<03508> (recessive) PMID:18077584; Hr39<03508>; Hr39<ly92>; 5 more
- Hsf: Hsf<1> (recessive) PMID:9171358
- hsk: hsk<1> PMID:8913753
- hts: hts<1e25> (recessive) PMID:1340461; hts<RK> (recessive) PMID:1340461; hts<10089> (recessive) PMID:1340461; 8 more
- hum: hum<5> PMID:8224812; hum<7> PMID:8224812; hum<1> PMID:8224812; 1 more

Identifier: FBcv:0000366
Parent terms: is a sterile
Child terms with annotated genes: female sterile germline-dependent (33); female sterile soma-dependent (20)
